Parkinson disease juvenile autosomal recessive
Homo sapiens, Enrichr library Rare Diseases GeneRIF ARCHS4 Predictions

Set type: genes associated with a disease
Resource: https://www.ncbi.nlm.nih.gov/gene/about-generif

Genes (200):
SNAP91 NCS1 SERPINI1 FAIM2 YWHAH KLC1 ADGRB2 CALM1 NPTXR STMN3 SLC17A7 PACSIN1 GABARAPL1 GABRD GAS7 MAPK8IP2 SCAMP5 CADM3 GRIN1 PRKAR1B TMEM151A TUBB4A UNC5A PHF24 RAB3C
NMNAT2 CLIP3 CLCN4 CEND1 CHD5 ADAM11 LMTK3 CHRM1 FAM163B SYNGR3 AGAP2 MYO5A ADGRL1 SYNGR1 CA11 CPLX1 SLC1A2 DNAJC6 NGEF PCDHGC5 KIF1B KCNC1 KCNJ9 KCNJ4 CNTN1
KIF3C TMEM151B HPCA DLG2 CHN1 TMEM59L CPNE6 SV2B PRKCZ PNMA8B SCN2B PRKCG NDRG4 SYT1 NAPB SNAP25 HCN2 VSNL1 BRSK1 MTURN STX1A NYAP1 FAM168A SCN2A FAM131B
CPLX2 PLEKHB1 KIF1A APBA2 SYP FBXL16 CLSTN3 ENO2 MAPT CELF3 KCNH3 EPB41L1 PPP2R2C GPRC5B NAP1L2 RAPGEF4 PPP3R1 SLC6A17 TMOD2 SEPTIN5 GNAO1 RP5-1187M17.10 RTN3 SYNJ1 DNM3
ATP6V0A1 RASGRF1 SLC8A2 KIF5A ATP9A JPH3 PPFIA3 DNM1 ARNT2 GDI1 SV2A DLG4 SPTAN1 MAP1A SPTBN4 DLGAP1 SYN2 CAMKK2 B3GAT1 MBP RAB3A SYN1 APBB1 CALM3 SLC6A7
ATP2B2 GPRASP1 KIAA0513 DIRAS2 SEPTIN4 PEX5L SNCB RUNDC3A MAPRE3 DOCK3 SNPH NPTX1 NRXN2 CAMK2A GABBR1 OLFM1 PDZD4 KCNA2 GABRA1 NFASC CCK KCNT1 PHYHIP NRGN TSPAN7
RAB6B GRIN2A PREPL APBA1 AK5 GABRG2 IDS ABCA2 CAMK2B TPPP CDK5R2 NDFIP1 ATP1A3 GALNT17 UNC13A LGI3 STX1B IQSEC3 KCNS1 SEPTIN3 RTN1 PTPN5 PSD KCNQ2 ASPNAT
HPCAL4 SLC12A5 SMIM10L2B LYNX1 STXBP1 ATP2B3 CTNND2 KNDC1 MAPK8IP1 VAMP2 BSN CADM2 RIMS3 ADAM22 ZNF365 CALY NCDN SULT4A1 YWHAG APLP1 LONRF2 RPH3A SLC22A17 NSG2 DIRAS1
